# ADPGK

Organism: Homo sapiens
Source: Enrichr library BioPlex 2017
Set type: proteins that physically interact with the named protein or belong to its complex
Resource: http://bioplex.hms.harvard.edu/

Genes (23):
C1GALT1C1 CCPG1 CSGALNACT2 EPHB4 EXTL2 FAM234B GALNT4 GALNT7 HMOX2 MGAT1 MIPEP PDIA5 PLTP PRXL2A PTPRN PXDN SLC39A12 STX12 STX7 TIMP3 TMEM214 TOR1B UGT8
